# ZNF343 (zinc finger protein 343)

Organism: Homo sapiens
Source: ChEA3 tissue library, brain
Content: genes co-expressed with the factor in samples of this tissue

Co-expressed genes (300):
LRRIQ4, RAC1P9, ENTHD1, EPO, RP4-730K3.3, STH, RP11-420B22.2, RP11-119H12.5, SMARCE1P6, SEPHS1P1, RP11-613F22.6, FNDC8, PFN1P3, CCT8L1P, ARHGAP8, NRN1L, RP11-454F8.2, HCRTR1, KRT18P37, GCK, IVD, OR2B4P, TENT5C, SPDYC, RP11-305E17.4,
CTC-470E21.1, FTLP14, AC007041.2, OR51B4, MAPKAPK5, GYPE, HBM, CCDC88C, HSPA8P14, XXBAC-B444P24.10, RAPSN, FAM86MP, PRR3, RPSAP21, PHF19, ADAM18, PYROXD2, WDR27, TXNP3, PLA2G2F, AC107083.1, RHBDF1, VPS39, DBNL, CIMAP1A,
DRG2, POM121B, TMEM106C, FEZF2, VPS26AP1, BCS1L, RP11-147I3.1, ERGIC3, AKR1B1P1, RP11-974F13.1, SLC30A10, RP11-1166P10.6, MT1XP1, ZNF346, CTC1, MRGPRX3, AC016894.1, RP11-1110J8.1, CHP2, MERTK, PYY2, KEL, POM121L7P, HBZ, RHCE,
NF1P7, SH2D1A, ABCB9, TUBB1, PCDHGA12, TTLL2, IGSF9, GYS1, RP1-232L24.4, RHAG, RTCB, RHEX, MLLT10, RCC2P7, CNTNAP3P2, RASEF, FBXL20, DOK2, BNIP3P18, ZSCAN32, DUOXA1, RP11-126O22.2, AHSP, NPL, LRRC31,
AC005336.5, FUT3, PMS2P6, SLC22A4, PLK1, NANOGP4, HEMGN, KLF4P1, SLCO4C1, RP11-430G17.1, AC003989.3, CPN1, PEX1, NOSTRIN, RP11-638I8.1, KRT18P61, DCP1A, NUP210L, RP11-99A14.1, RP11-578F21.6, PLEKHM1P1, SH2D2A, CHIT1, CCDC167, CHRM5,
AF038458.4, THAP4, AMTN, MTND5P23, SLC14A2, MTRFR, NT5DC3, RCE1, AGBL4, AC008522.1, WDR7, C1QTNF7, GRIK2, GLB1L3, RP3-437C15.1, NKX2-2, AKR1B1P2, ABCA6, FGD3, OR7E158P, DIP2C-AS1, DHX35, ELAPOR1, DDX39A, CCDC171,
HBZP1, SRGAP3, C10orf95, SPDYE11, HMGXB4, F2RL3, WI2-89927D4.1, SPDYE9, AKR1B15, DYRK2, GLI3, ANKZF1, SLC25A37, RP11-63K6.1, RIOX1, ACOT11, RP11-393I2.2, EIF2S2P5, RP11-9M16.3, GEMIN4, KYNU, RP11-115N12.1, RP4-791K14.2, FAHD2A, MPPED2,
SETDB1, RP11-527L4.9, AP1G2, IQCN, C2orf81, NPR2, RPL35AP31, OR7E148P, RP11-568K15.1, HERC1, OFD1, BNIP3P9, RP11-286N22.8, SMARCE1P5, DLX5, TIGD1, TRMT44, ZNF407, RP11-368J22.2, GPHRB, PMS2P11, MUC4, RPH3AL, ISCA2P1, FASTKD5,
CIMIP5, CCDC57, JAKMIP2, IKZF3, POPDC2, HBG2, LYL1, AC009060.1, VTI1A, CTD-2206N4.4, AP000350.10, PLA2G4D, CSPG4P12, NSMCE1, DPY19L2P2, BLVRB, CSMD2, PMS2P7, WTIP, BLZF1, MCC, CASP10, HBE1, SIGLEC10, SSX7,
CYB5R4, RPL17P19, SLC25A5P2, CCDC30, IQANK1, RP11-340I6.4, SACK1F, PRDX2, RP11-274B21.4, RNF216, CCDC125, POLR2J3, YES1P1, FANCA, ALG12, LRRC57, MOCOS, HACE1, RP11-419M24.5, ALAS2, UBR5, MTF1, CYP2E1, RP11-529A4.4, MADD,
BTN2A3P, ZNF8, ZNF37BP, KLRD1, C14orf39, ERVW-1, ETV6, RP11-63A23.2, SMG1P3, RP11-460G11.2, PVRIG2P, ARGFXP2, AC087163.2, RGMB, CCNJP2, C8orf34, CCDC198, ZNF532, ATP1A4, FBXO34, KLF8, SCAMP3, EEF1DP2, PDCD6IPP2, OR8S1,
RP11-332G1.1, KIAA1755, RP11-665C16.1, NPFF, MTCO1P51, TRPM7, PRAMEF19, GADL1, AC008072.1, AF111168.1, ELAVL4, ZNF623, CCDC93, JMJD6, RP11-10D7.5, CYP1A2, ARIH2, TRNAU1AP, LRRC37A4P, IL10RB, VRTN, HBG1, HBA2, SPDYE8, EIF4EBP3
